Gene list: Coprophilia (Disorder)
Species: Homo sapiens
Database: Harmonizome dataset DisGeNET Gene-Disease Associations
Link: https://www.disgenet.org/browser/0/1/0/C0270500
Set type: disease
Association: gene-disease associations curated from genetic association studies
Measurement: genetic association by data aggregation from genome-wide association and other genetic association studies

Genes (12):
PLA2G6 PLA2G1B IL1B IL6 PLA2G2A CXCL8 PTGES TNF PTGS2 PLA2G10 IMPACT IFNG
